Disease: BH4-deficient hyperphenylalaninemia C
Species: Caenorhabditis elegans
Database: Alliance of Genome Resources disease annotations
Description: A tetrahydrobiopterin (BH4)-deficient hyperphenylalaninemia that is characterized by hyperphenylalaninemia, depletion of the neurotransmitters dopamine and serotonin, and progressive cognitive and motor deficits and that has material basis in homozygous or compound heterozygous mutation in the QDPR gene, which encodes an enzyme involved in the salvage pathway for BH4, on chromosome 4p15.
Identifier: DOID:0081130
Synonyms: DHPR DEFICIENCY; DIHYDROPTERIDINE REDUCTASE DEFICIENCY; Dihydropteridine Reductase Deficiency Disease; HPABH4C; HYPERPHENYLALANINEMIA, TETRAHYDROBIOPTERIN-DEFICIENT, DUE TO DHPR DEFICIENCY; QDPR DEFICIENCY
Parent terms: is a autosomal recessive disease; is a tetrahydrobiopterin (BH4)-deficient hyperphenylalaninemia; is a phenylketonuria
Evidence codes: IEA electronic annotation

Associated genes (1):
- qdpr-1 (Dihydropteridine reductase): implicated via orthology, IEA based on QDPR (Hsa)
